abnormal aortic valve morphology
Mus musculus, Mouse Genome Informatics, Mammalian Phenotype annotations of single-gene genotypes

any structural anomaly of the valve between the left ventricle and the ascending aorta which prevents backflow into the left ventricle, and contains three cusps, the posterior (non-coronary), right anterior and left anterior cusps, attached to an outer fibrous ring (annulus)

Identifier: MP:0002747
Synonyms: abnormal aortic semi-lunar valve morphology; abnormal aortic semilunar valve morphology; abnormal left arterial valve morphology; abnormal left semi-lunar valve morphology; abnormal left semilunar valve morphology; abnormal left ventriculoarterial junction morphology
Parent terms: is a abnormal semilunar valve morphology; is a abnormal heart left ventricle outflow tract morphology
Child terms with annotated genes: aortic valve atresia (4); calcified aortic valve (7); aortic valve stenosis (20); enlarged aortic valve (8); thick aortic valve (29); abnormal aortic valve cusp morphology (49); abnormal aortic valve annulus morphology (3); patent aortic valve (1); abnormal aortic valve commissure morphology (3); abnormal aortic valve development (1); small aortic valve (2)

Genes whose perturbation gives this phenotype (22):
- Adam17 (a disintegrin and metallopeptidase domain 17): Adam17<tm1.1Bbl>/Adam17<tm1.1Bbl> PMID:17709479
- Adamts19 (ADAM metallopeptidase with thrombospondin type 1 motif 19): Adamts19<tm4b(EUCOMM)Wtsi>/Adamts19<tm4b(EUCOMM)Wtsi> PMID:31844321; Adamts19<tm4a(EUCOMM)Wtsi>/Adamts19<tm4a(EUCOMM)Wtsi> PMID:31844321
- Anks6 (ankyrin repeat and sterile alpha motif domain containing 6): Anks6<tm1b(KOMP)Wtsi>/Anks6<tm1b(KOMP)Wtsi>
- b2b1432Clo: b2b1432Clo/b2b1432Clo
- b2b773Clo: b2b773Clo/b2b773Clo
- Brd2 (bromodomain containing 2): Brd2<em1(IMPC)Wtsi>/Brd2<em1(IMPC)Wtsi>
- Egfr (epidermal growth factor receptor): Egfr<wa2>/Egfr<wa2> PMID:10700187; Egfr<wa2>/Egfr<wa2> PMID:25997932
- Egr2 (early growth response 2): Egr2<tm1Pch>/Egr2<tm1Pch> PMID:25344368
- Eln (elastin): Eln<tm1Dyl>/Eln<+> PMID:22265892
- Foxc1 (forkhead box C1): Foxc1<tm1Blh>/Foxc1<tm1Blh> PMID:10479458
- Hdp1: Hdp1<Jrt>/Hdp1<+>
- Hspg2 (perlecan (heparan sulfate proteoglycan 2)): Hspg2<tm1Ref>/Hspg2<tm1Ref> PMID:12142349
- Idua (iduronidase, alpha-L): Idua<tm1Efn>/Idua<tm1Efn> PMID:15979918
- Mus81 (MUS81 structure-specific endonuclease subunit): Mus81<tm1Esse>/Mus81<tm1Esse> PMID:17293478
- Myh10 (myosin, heavy polypeptide 10, non-muscle): Myh10<tm2Rsad>/Myh10<tm2Rsad> PMID:9356462
- Ntrk3 (neurotrophic tyrosine kinase, receptor, type 3): Ntrk3<tm1Par>/Ntrk3<tm1Par> PMID:9405689
- Prdm1 (PR domain containing 1, with ZNF domain): Prdm1<b2b1765Clo>/Prdm1<b2b1765Clo>
- Prmt7 (protein arginine N-methyltransferase 7): Prmt7<tm1a(EUCOMM)Wtsi>/Prmt7<tm1a(EUCOMM)Wtsi>
- Rbpj (recombination signal binding protein for immunoglobulin kappa J region): Rbpj<tm1Kyo>/Rbpj<+> PMID:21493891
- Tnf (tumor necrosis factor): Tnf<tm2Gkl>/Tnf<+> PMID:29618659
- Xpnpep1 (X-prolyl aminopeptidase (aminopeptidase P) 1, soluble): Xpnpep1<tm1a(KOMP)Wtsi>/Xpnpep1<tm1a(KOMP)Wtsi>
- Zfpm2 (zinc finger protein, multitype 2): Zfpm2<tm1Jml>/Zfpm2<tm1Jml> PMID:10888889

Further genes annotated to more specific terms (59):
- Vgll4 (vestigial like family member 4)
- Sos1 (SOS Ras/Rac guanine nucleotide exchange factor 1)
- Chtop (chromatin target of PRMT1)
- Setd5 (SET domain containing 5)
- Klf3 (Kruppel-like transcription factor 3 (basic))
- Hey2 (hairy/enhancer-of-split related with YRPW motif 2)
- Nfatc1 (nuclear factor of activated T cells, cytoplasmic, calcineurin dependent 1)
- Chst11 (carbohydrate sulfotransferase 11)
- Mgp (matrix Gla protein)
- Cxcr4 (C-X-C motif chemokine receptor 4)
- b2b464Clo
- Hoxa1 (homeobox A1)
- Kcnj8 (potassium inwardly-rectifying channel, subfamily J, member 8)
- Slc5a7 (solute carrier family 5 (choline transporter), member 7)
- Adam19 (ADAM metallopeptidase domain 19)
- b2b1297Clo
- Kl (klotho)
- Galnt1 (polypeptide N-acetylgalactosaminyltransferase 1)
- Cyfip2 (cytoplasmic FMR1 interacting protein 2)
- Efnb2 (ephrin B2)
- Col4a2 (collagen, type IV, alpha 2)
- Nos3 (nitric oxide synthase 3, endothelial cell)
- Trim45 (tripartite motif-containing 45)
- Kras (Kras proto-oncogene, GTPase)
- Hbegf (heparin-binding EGF-like growth factor)
- b2b3077Clo
- Ackr3 (atypical chemokine receptor 3)
- Cybb (cytochrome b-245, beta polypeptide)
- Pierce1 (piercer of microtubule wall 1)
- Ltap1 (lipid transport auxiliary protein 1)
- Hoxa3 (homeobox A3)
- Pcdha9 (protocadherin alpha 9)
- Gata4 (GATA binding protein 4)
- Ntf3 (neurotrophin 3)
- Gja1 (gap junction protein, alpha 1)
- Sh3pxd2a (SH3 and PX domains 2A)
- Capza2 (capping actin protein of muscle Z-line subunit alpha 2)
- b2b3121Clo
- Ehbp1l1 (EH domain binding protein 1-like 1)
- Tulp4 (TUB like protein 4)
- Kctd15 (potassium channel tetramerisation domain containing 15)
- Cyp26b1 (cytochrome P450, family 26, subfamily b, polypeptide 1)
- Tgfb2 (transforming growth factor, beta 2)
- Wrn (Werner syndrome RecQ like helicase)
- b2b635Clo
- Notch1 (notch 1)
- Invs (inversin)
- Xlch
- Nkx2-5 (NK2 homeobox 5)
- Ets1 (Ets proto-oncogene 1, transcription factor)
- Hras (Hras proto-oncogene, GTPase)
- Plce1 (phospholipase C, epsilon 1)
- Spp1 (secreted phosphoprotein 1)
- Matr3 (matrin 3)
- Gata5 (GATA binding protein 5)
- Camsap3 (calmodulin regulated spectrin-associated protein family, member 3)
- Phc1 (polyhomeotic 1)
- b2b3077.2Clo
- Efna1 (ephrin A1)
